Organism: Canis lupus familiaris
Source: Gene Ontology annotations
Aspect: molecular function
Evidence codes: IBA biological aspect of ancestor; IEA electronic annotation

Genes annotated directly (2):
- COMT (catechol-O-methyltransferase): enables, IEA
- TOMT: enables, IEA; IBA

GO term: catechol O-methyltransferase activity
Catalysis of the reaction: a catechol + S-adenosyl-L-methionine = a guaiacol + H+ + S-adenosyl-L-homocysteine. Acts on catechols and on catecholamines such as adrenaline or noradrenaline.
Identifier: GO:0016206
Parent terms: is a O-methyltransferase activity; is a S-adenosylmethionine-dependent methyltransferase activity
